GO Molecular Function Annotations
Organism: Homo sapiens
Source: Harmonizome
curated annotations of genes with molecular functions

AMBN, AMELX, AMELY, STATH, TUFT1 (extracellular matrix structural constituent conferring compression resistance; A constituent of the extracellular matrix that enables the matrix to resist compressive forces; often a proteoglycan. (Gene Ontology, GO_0030021))
PRKAA1, PRKAA2 ([acetyl-coa carboxylase] kinase activity; Catalysis of the reaction: ATP + [acetyl-CoA carboxylase] = ADP + [acetyl-CoA carboxylase] phosphate. (Gene Ontology, GO_0050405))
RCAN1, RCAN2, RCAN3 (calcium-dependent protein serine/threonine phosphatase regulator activity; Modulation of the activity of the enzyme calcium-dependent protein serine/threonine phosphatase. (Gene Ontology, GO_0008597))
FDXR (oxidoreductase activity, acting on iron-sulfur proteins as donors, nad or nadp as acceptor; Catalysis of an oxidation-reduction (redox) reaction in which an iron-sulfur protein acts as a hydrogen or electron donor and reduces NAD or NADP. (Gene Ontology, GO_0016731))
IL2 (kappa-type opioid receptor binding; Interacting selectively and non-covalently with a kappa-type opioid receptor. (Gene Ontology, GO_0031851))
EFEMP1, EGFR (epidermal growth factor-activated receptor activity; Combining with an epidermal growth factor and transmitting the signal across the plasma membrane to initiate a change in cell activity. (Gene Ontology, GO_0005006))
GPD1, GPD2, HHIP, HHIPL1, HHIPL2 (oxidoreductase activity, acting on the ch-oh group of donors, quinone or similar compound as acceptor; Catalysis of an oxidation-reduction (redox) reaction in which a CH-OH group acts as a hydrogen or electron donor and reduces a quinone or a similar acceptor molecule. (Gene Ontology, GO_0016901))
GPER1 (mineralocorticoid receptor activity; Combining with a mineralocorticoid and transmitting the signal to the transcriptional machinery by interacting selectively and non-covalently with a specific DNA sequence in order to modulate transcription by RNA polymerase II. (Gene Ontology, GO_0017082))
CAMK2G, PPM1A, PPM1F, PPP3CA, PPP3CB, PPP3R1 (calcium-dependent protein serine/threonine phosphatase activity; Catalysis of the reactions: protein serine phosphate + H2O = protein serine + phosphate; and protein threonine phosphate + H2O = protein threonine + phosphate. These reactions require the presence of calcium ions. (Gene Ontology, GO_0004723))
AGXT2 ((r)-3-amino-2-methylpropionate-pyruvate transaminase activity; Catalysis of the reaction: (2R)-3-amino-2-methylpropanoate + pyruvate = 2-methyl-3-oxopropanoate + L-alanine. (Gene Ontology, GO_0047305))
FLT1 (placental growth factor-activated receptor activity; Combining with placental growth factor (PlGF) and transmitting the signal across the plasma membrane to initiate a change in cell activity. (Gene Ontology, GO_0036332))
FCER1A, FCER1G, FCGR1BP, FCGRT, MS4A2, PIGR (immunoglobulin receptor activity; Combining with the Fc region of an immunoglobulin protein and transmitting the signal from one side of the membrane to the other to initiate a change in cell activity. (Gene Ontology, GO_0019763))
NTSR1, NTSR2 (g-protein coupled neurotensin receptor activity; Combining with the tridecapeptide neurotensin to initiate a G-protein mediated change in cell activity. A G-protein is a signal transduction molecule that alternates between an inactive GDP-bound and an active GTP-bound state. (Gene Ontology, GO_0016492))
FDXR (oxidoreductase activity, acting on iron-sulfur proteins as donors; Catalysis of an oxidation-reduction (redox) reaction in which an iron-sulfur protein acts as a hydrogen or electron donor and reduces a hydrogen or electron acceptor. (Gene Ontology, GO_0016730))
HVCN1, NOX1 (voltage-gated proton channel activity; Catalysis of the transmembrane transfer of a proton by a voltage-gated channel. A voltage-gated channel is a channel whose open state is dependent on the voltage across the membrane in which it is embedded. (Gene Ontology, GO_0030171))
APTX (dna 5'-adenosine monophosphate hydrolase activity; Catalysis of the reaction: 5'-AMP-DNA + H2O = AMP + DNA; nucleophilic release of a covalently linked adenylate residue from a DNA strand, leaving a 5' phosphate terminus. (Gene Ontology, GO_0033699))
KDM6A, KDM6B, KDM7A, PHF8, UTY (histone demethylase activity (h3-k27 specific); Catalysis of the removal of a methyl group from lysine at position 27 of the histone H3 protein. (Gene Ontology, GO_0071558))
ACLY, CS, HMGCS1, HMGCS2, SUCLG1 (transferase activity, transferring acyl groups, acyl groups converted into alkyl on transfer; Catalysis of the transfer of an acyl group from one compound (donor) to another (acceptor), with the acyl group being converted into alkyl on transfer. (Gene Ontology, GO_0046912))
ADH7, AOX1, HAO1 (oxidoreductase activity, acting on the aldehyde or oxo group of donors, oxygen as acceptor; Catalysis of an oxidation-reduction (redox) reaction in which an aldehyde or ketone (oxo) group acts as a hydrogen or electron donor and reduces oxygen. (Gene Ontology, GO_0016623))
SLC35A1, SLC35A2, SLC35A3, SLC35B1, SLC35B4, SLC35D1 (pyrimidine nucleotide-sugar transmembrane transporter activity; Catalysis of the transfer of a pyrimidine nucleotide-sugar from one side of the membrane to the other. Pyrimidine nucleotide-sugars are pyrimidine nucleotides in glycosidic linkage with a monosaccharide or monosaccharide derivative. (Gene Ontology, GO_0015165))
TCF4 (sequence-specific dna binding rna polymerase recruiting transcription factor activity; Interacting selectively and non-covalently with a specific DNA sequence and recruiting RNA polymerase to the DNA in order to form the preinitiation complex (PIC). (Gene Ontology, GO_0001011))
HSD3B7 (cholest-5-ene-3-beta,7-alpha-diol 3-beta-dehydrogenase activity; Catalysis of the reaction: NAD+ + 7-alpha-hydroxycholesterol = NADH + H+ + 7-alpha-hydroxycholest-4-en-3-one. (Gene Ontology, GO_0047016))
CARM1 (histone methyltransferase activity (h3-r17 specific); Catalysis of the reaction: S-adenosyl-L-methionine + (histone H3)-arginine (position 17) = S-adenosyl-L-homocysteine + (histone H3)-N-methyl-arginine (position 17). This reaction is the addition of a methyl group to arginine at position 17 of histone H3. (Gene Ontology, GO_0035642))
CRHR1 (corticotropin-releasing hormone receptor activity; Combining with corticotropin-releasing hormone and transmitting the signal to initiate a change in cell activity. (Gene Ontology, GO_0043404))
DMGDH, SARDH (oxidoreductase activity, acting on the ch-nh group of donors, flavin as acceptor; Catalysis of an oxidation-reduction (redox) reaction in which a CH-NH group acts as a hydrogen or electron donor and reduces a flavin. (Gene Ontology, GO_0046997))
CACNA1G, CACNA1H, CACNA1I (low voltage-gated calcium channel activity; Catalysis of the transmembrane transfer of a calcium ion by a low voltage-gated channel. A low voltage-gated channel is a channel whose open state is dependent on low voltage across the membrane in which it is embedded. (Gene Ontology, GO_0008332))
CASP10, CASP14, CASP2, CASP8, CASP9, CFLAR (cysteine-type endopeptidase activity involved in apoptotic signaling pathway; Catalysis of the hydrolysis of internal, alpha-peptide bonds in a polypeptide chain by a mechanism in which the sulfhydryl group of a cysteine residue at the active center acts as a nucleophile, and contributing to the apoptotic signaling pathway. (Gene Ontology, GO_0097199))
NEDD4, PIN1, YWHAB, YWHAE (phosphoserine binding; Interacting selectively and non-covalently with a phosphorylated serine residue within a protein. (Gene Ontology, GO_0050815))
TYR, TYRP1 (oxidoreductase activity, acting on paired donors, with incorporation or reduction of molecular oxygen, another compound as one donor, and incorporation of one atom of oxygen; Catalysis of an oxidation-reduction (redox) reaction in which hydrogen or electrons are transferred from each of two donors, and one atom of oxygen is incorporated into one donor. (Gene Ontology, GO_0016716))
CSF1R, MST1R (macrophage colony-stimulating factor receptor activity; Combining with macrophage colony-stimulating factor (M-CSF) and transmitting the signal from one side of the membrane to the other to initiate a change in cell activity by catalysis of the reaction: ATP + a protein-L-tyrosine = ADP + a protein-L-tyrosine phosphate. (Gene Ontology, GO_0005011))
